GO term: positive regulation of ATPase-coupled calcium transmembrane transporter activity
Species: Homo sapiens
Database: Gene Ontology annotations
Description: Any process that activates or increases the frequency, rate or extent of an ATPase-coupled calcium transmembrane transporter activity.
Identifier: GO:1901896
Synonyms: activation of ATP phosphohydrolase (Ca2+-transporting); activation of Ca(2+)-transporting ATPase activity; activation of Ca2+-pumping ATPase activity; activation of Ca2+-transporting ATPase activity; activation of calcium transporting ATPase activity; positive regulation of ATP phosphohydrolase (Ca2+-transporting)
Parent terms: is a positive regulation of ion transmembrane transporter activity; is a positive regulation of ATP-dependent activity; is a regulation of ATPase-coupled calcium transmembrane transporter activity
Aspect: biological process
Evidence codes: ISS sequence or structural similarity

Genes annotated directly (1):
- ATP2A1 (ATPase sarcoplasmic/endoplasmic reticulum Ca2+ transporting 1): involved in, ISS
